Structure: right branch of atrioventricular bundle
Species: Mus musculus
Database: Alliance of Genome Resources curated wild-type expression
Identifier: EMAPA:37359
Parent terms: part of atrioventricular bundle
Aspect: anatomical structure

Genes expressed here (3):
- Smoc2 (SPARC related modular calcium binding 2): (TS28, immunohistochemistry) PMID:31284824
- Cpne5 (copine V): (TS28, immunohistochemistry) PMID:31284824
- Igfbp5 (insulin-like growth factor binding protein 5): (TS28, immunohistochemistry) PMID:31284824
